# Follicular Cyst

Organism: Homo sapiens
Source: Rat Genome Database disease ontology annotations
Evidence codes: EXP inferred from experiment

Cyst due to the occlusion of the duct of a follicle or small gland.

Genes annotated directly (2):
- NOTCH2 (notch receptor 2): EXP from CTD PMID:37277016
- SCARB1 (scavenger receptor class B member 1): EXP from CTD PMID:20404351

Identifier: DOID:9006379
Synonyms: Follicular Cysts
Parent terms: is a Cysts
